Organism: Homo sapiens
Source: Enrichr library Rummagene transcription factors
Set type: gene sets mined from supplementary tables of open-access papers
Resource: https://rummagene.com/

Genes (51):
ANXA7, DMXL1, PTBP3, BRAT1, FXR2, ANKRD17, MPP7, FOXP4, VWA5A, BTK, CHTF18, ZNF267, BLK, KCNAB2, HK3, ACTR5, MAPRE1, PPP1R21, RALGAPB, DPYD, SFXN4, RALBP1, BORCS6, TNPO1, CSTF2,
PALD1, ESYT2, CASP1, NAA10, DLAT, CPT1A, NOP58, FHL2, APOOL, PHF23, KMT2D, POLR2A, ACTN4, GCLC, COPG1, GLS, COMT, CTSH, MYO1G, GRWD1, DLD, RPTOR, DNAJC11, INTS13, SLFN5,
WDR6

Gene list: PMC7614775-EMS178742-supplement-Proteomics Table 1.pdf-30-ZNF143 ZNF143
Study: PMC7614775
